protein/peptide accumulation: decreased (hydrogen peroxide)
Saccharomyces cerevisiae S288C, Saccharomyces Genome Database phenotype annotations

Parent terms: is a protein/peptide accumulation: decreased

Genes whose perturbation gives this phenotype (11):
- HEF3 (translation elongation factor EF-3): null, classical genetics, stronger reduction in the levels of newly synthesized proteins after treatment with H2O2 compared to PMID:33260587
- AAT2 (aspartate transaminase AAT2): reduction of function, classical genetics, fail to induce the expression of Gcn4p in response to oxidative stress in hydrogen peroxide treated  PMID:35621265
- BCS1 (bifunctional AAA family ATPase chaperone/translocase BCS1): null, classical genetics, reduction in the levels of Yap1p in the null mutant compared to wt when challenged with H2O2 PMID:39102301
- RAD6 (E2 ubiquitin-conjugating protein RAD6): null, classical genetics PMID:25622294
- SCD6 (Scd6p): null, classical genetics, decreased induction of Ctt1p in H2O2 treated cells relative to wt PMID:41517915; overexpression, classical genetics, overexpression inhibits the induction of Ctt1p observed in wt cells treated with H2O2 but also resul PMID:41517915
- NPR3 (Npr3p): null, classical genetics, significant reduction in the protein levels of Yap1p under stress conditions in cells treated with H PMID:38416461
- MCA1 (Ca(2+)-dependent cysteine protease MCA1): null, homozygous diploid PMID:16301538
- CDA2 (chitin deacetylase CDA2): null, classical genetics, reduction in the levels of Yap1p in the null mutant compared to wt when challenged with H2O2 PMID:39102301
- NCE102 (Nce102p): null, classical genetics, reduction in the levels of Yap1p in the null mutant compared to wt when challenged with H2O2 PMID:39102301
- COX5A (cytochrome c oxidase subunit Va): null, classical genetics, significant reduction in the protein levels of Yap1p under stress conditions in cells treated with H PMID:38416461
- BRE1 (E3 ubiquitin-protein ligase BRE1): null, classical genetics PMID:25622294
